# keratinocyte migration

Organism: Bos taurus
Source: Gene Ontology annotations
Aspect: biological process
Evidence codes: IEA electronic annotation

The directed movement of a keratinocyte, epidermal cells which synthesize keratin, from one site to another.

Genes annotated directly (2):
- FERMT1 (FERM domain containing kindlin 1): involved in, IEA
- KRT2 (keratin 2): involved in, IEA

Identifier: GO:0051546
Parent terms: is a epithelial cell migration
